GO0035050 embryonic heart tube development
Homo sapiens, miEAA, miRWalk GO mature

microRNAs (35):
hsa-let-7b-5p, hsa-let-7d-5p, hsa-miR-10a-5p, hsa-miR-1226-3p, hsa-miR-1236-3p, hsa-miR-124-3p, hsa-miR-125b-5p, hsa-miR-130b-3p, hsa-miR-132-3p, hsa-miR-142-3p, hsa-miR-155-5p, hsa-miR-18b-5p, hsa-miR-193b-3p, hsa-miR-196a-5p, hsa-miR-19b-3p, hsa-miR-200a-3p, hsa-miR-204-5p, hsa-miR-205-5p, hsa-miR-214-3p, hsa-miR-221-3p, hsa-miR-26a-5p, hsa-miR-26b-5p, hsa-miR-30a-5p, hsa-miR-30c-5p, hsa-miR-324-5p,
hsa-miR-331-3p, hsa-miR-335-5p, hsa-miR-34a-5p, hsa-miR-378a-3p, hsa-miR-532-3p, hsa-miR-615-3p, hsa-miR-744-5p, hsa-miR-877-5p, hsa-miR-940, hsa-miR-96-5p
